Gene list: positive regulation of tooth mineralization
Species: Homo sapiens
Database: Harmonizome dataset GO Biological Process Annotations 2025
Description: Any process that activates or increases the frequency, rate or extent of tooth mineralization, the deposition of calcium salts in tooth structures. (Gene Ontology, GO_0070172)
Link: http://amigo.geneontology.org/amigo/term/GO:0070172
Set type: biological process
Association: gene-biological process associations from curated gene annotations
Measurement: association by literature curation

Genes (8):
- AMELX (amelogenin X-linked)
- AMTN (amelotin)
- CFTR (CF transmembrane conductance regulator)
- ENAM (enamelin)
- ODAPH (odontogenesis associated phosphoprotein)
- SLC4A2 (solute carrier family 4 member 2)
- TFAP2A (transcription factor AP-2 alpha)
- WNT6 (Wnt family member 6)
